Organism: Macaca mulatta
Source: Gene Ontology annotations
Aspect: molecular function
Evidence codes: IBA biological aspect of ancestor; IEA electronic annotation; ISS sequence or structural similarity

Genes annotated directly (3):
- GAS2L1 (growth arrest specific 2 like 1): enables, IEA; ISS
- GAS2L2 (growth arrest specific 2 like 2): enables, IEA; ISS
- SPC24 (SPC24 component of NDC80 kinetochore complex): contributes to, IBA

Genes annotated directly: enables, IBA; IEA (54):
- APC (APC regulator of WNT signaling pathway)
- PRC1 (protein regulator of cytokinesis 1)
- SKA1 (spindle and kinetochore associated complex subunit 1)
- KIF2C (kinesin family member 2C)
- KIF18B (kinesin family member 18B)
- KIF19 (kinesin family member 19)
- KIF2B (kinesin family member 2B)
- CCDC181 (coiled-coil domain containing 181)
- PSRC1 (proline and serine rich coiled-coil 1)
- KIF9 (kinesin family member 9)
- APC2 (APC regulator of WNT signaling pathway 2)
- KIF3C (kinesin family member 3C)
- HOOK1
- KIF20A (kinesin family member 20A)
- MTUS2
- MAP6D1 (MAP6 domain containing 1)
- KIF7 (kinesin family member 7)
- FMN1 (formin 1)
- KIFC1 (kinesin family member C1)
- SAXO1 (stabilizer of axonemal microtubules 1)
- NUSAP1 (nucleolar and spindle associated protein 1)
- NME8 (NME/NM23 family member 8)
- FMN2 (formin 2)
- MAP9
- KIF12 (kinesin family member 12)
- PAFAH1B1 (platelet activating factor acetylhydrolase 1b regulatory subunit 1)
- KIF14 (kinesin family member 14)
- CKAP5 (cytoskeleton associated protein 5)
- KIF21B (kinesin family member 21B)
- ABRAXAS2 (abraxas 2, BRISC complex subunit)
- LOC718515 (stabilizer of axonemal microtubules 2)
- CDK5RAP2 (CDK5 regulatory subunit associated protein 2)
- CCDC88C (coiled-coil domain containing 88C)
- CCSAP (centriole, cilia and spindle associated protein)
- CEP57L1 (centrosomal protein 57 like 1)
- CCDC66 (coiled-coil domain containing 66)
- KIF18A (kinesin family member 18A)
- KIF6 (kinesin family member 6)
- SAXO6 (stabilizer of axonemal microtubules 6)
- MAP1B
- KIFC2 (kinesin family member C2)
- MID2 (midline 2)
- KIF5A (kinesin family member 5A)
- CFAP157 (cilia and flagella associated protein 157)
- LOC696721 (doublecortin domain-containing protein 1)
- KIF25 (kinesin family member 25)
- CCSER2 (coiled-coil serine rich protein 2)
- CCDC170 (coiled-coil domain containing 170)
- MAP1A
- KRIT1 (KRIT1 ankyrin repeat containing)
- KIF1B (kinesin family member 1B)
- KIF5C (kinesin family member 5C)
- RMDN1
- MAP1S

Genes annotated directly: enables, IEA; IBA (35):
- CCDC88A (coiled-coil domain containing 88A)
- CENPE (centromere protein E)
- CEP57 (centrosomal protein 57)
- DST (dystonin)
- EML1 (EMAP like 1)
- FSD1 (fibronectin type III and SPRY domain containing 1)
- HOOK2
- HOOK3
- KIF13A (kinesin family member 13A)
- KIF13B (kinesin family member 13B)
- KIF15 (kinesin family member 15)
- KIF16B (kinesin family member 16B)
- KIF1A (kinesin family member 1A)
- KIF1C (kinesin family member 1C)
- KIF20B (kinesin family member 20B)
- KIF21A (kinesin family member 21A)
- KIF22 (kinesin family member 22)
- KIF23 (kinesin family member 23)
- KIF26A (kinesin family member 26A)
- KIF26B (kinesin family member 26B)
- KIF27 (kinesin family member 27)
- KIF2A (kinesin family member 2A)
- KIF3A (kinesin family member 3A)
- KIF3B (kinesin family member 3B)
- KIF5B (kinesin family member 5B)
- KIFC3 (kinesin family member C3)
- MAP2
- MAP4
- MAP6
- NDE1 (nudE neurodevelopment protein 1)
- NDEL1 (nudE neurodevelopment protein 1 like 1)
- RMDN3
- SKA2 (spindle and kinetochore associated complex subunit 2)
- STARD9 (StAR related lipid transfer domain containing 9)
- ZNF207 (zinc finger protein 207)

Genes annotated directly: enables, IEA (103):
TUBA4A, KATNA1, CENPV, NDRG1, KATNAL1, CFAP144, RGS14, GAS2, HDGFL3, KIF4A, HIGD1A, CCDC187, NAV3, KATNIP, TUBGCP5, MAPRE3, CLIP3, TRIM54, CETN3, JMY, TUBGCP6, KATNAL2, GABARAP, KIF4B, JAKMIP1,
LUZP1, CAPN6, POLB, CCDC61, VASH2, KIF11, CCP110, IFT54, DCTN1, KIF17, ENKD1, GLI1, RPS3, CAMSAP1, RACGAP1, SPACA9, STRBP, DCLK1, DRC4, DCX, ARHGEF2, KIF24, GJB6, MARK4, JAKMIP2,
MAPT, DIAPH3, SSNA1, VAPA, KATNB1, FES, CLIP2, SPAG5, EZR, VPS41, RCC2, JAKMIP3, SBDS, FHDC1, SPAST, LOC696443, DRG1, CFAP100, CAMSAP2, CEP295, FAM161A, FTCD, NDC80, CEP44, MAPRE2,
KNL1, MAP7D2, KANSL1, MACF1, MAPRE1, SVBP, SPAG8, RAB11A, BCL2L11, GAS2L3, HDAC6, WHAMM, NUMA1, MID1, PRNP, SKA3, NUF2, CEP350, KATNBL1, CEP135, CENPF, OGG1, MAST1, PEX14, CAMSAP3,
PLK1, NEIL2, MAP7D3

Genes annotated directly: enables, IBA (47):
A0A1D5R806 ABRAXAS1 CCDC69 CCDC88B CGN CLASP1 CLASP2 CRIPT DLGAP5 DNAI7 DNM1 DNM1L DNM2 DNM3 EML2 EML3 EML4 EML5 EML6 F7HI62 GTSE1 HAUS6 HAUS8 LOC114675467 MAP1LC3A
MAP1LC3B MAST2 MTCL1 MTCL2 MTCL3 MTUS1 MX1 MX2 OPA1 REEP1 REEP2 REEP3 REEP4 RMDN2 SPATA4 SPEF1 SPIRE1 SPIRE2 TOGARAM1 TOGARAM2 TPGS1 WASL

Further genes annotated to more specific terms (10):
- CLIP1 (CAP-Gly domain containing linker protein 1)
- CLIP4 (CAP-Gly domain containing linker protein family member 4)
- HAUS4 (HAUS augmin like complex subunit 4)
- HAUS7 (HAUS augmin like complex subunit 7)
- KANSL3 (KAT8 regulatory NSL complex subunit 3)
- KNSTRN (kinetochore localized astrin (SPAG5) binding protein)
- TBCB (tubulin folding cofactor B)
- TUBGCP2 (tubulin gamma complex component 2)
- TUBGCP3 (tubulin gamma complex component 3)
- TUBGCP4 (tubulin gamma complex component 4)

GO term: microtubule binding
Binding to a microtubule, a filament composed of tubulin monomers.
Identifier: GO:0008017
Parent terms: is a tubulin binding
Child terms with annotated genes: microtubule plus-end binding (15); microtubule minus-end binding (12)
